# phosphopyruvate hydratase complex

Organism: Danio rerio
Source: Gene Ontology annotations
Aspect: cellular component
Evidence codes: IBA biological aspect of ancestor; IEA electronic annotation

A multimeric enzyme complex, usually a dimer or an octamer, that catalyzes the conversion of 2-phospho-D-glycerate to phosphoenolpyruvate and water.

Genes annotated directly (2):
- eno1a (enolase 1a, (alpha)): part of, IEA; IBA
- eno4 (enolase 4): part of, IEA; IBA

Identifier: GO:0000015
Synonyms: enolase complex
Parent terms: is a catalytic complex; part of cytosol
